Gene set: CELE M05D6.5
Species: Caenorhabditis elegans
Database: WormEnrichr library PPI Hubs BioGRID 2018
Set type: interaction partners of the named gene

Genes (9):
COX6, COX9, COX1, COX4, COX12, COX5B, COX2, COX5A, COX3
